angiotensin maturation
Macaca mulatta, Gene Ontology annotations

The process leading to the attainment of the full functional capacity of angiotensin by conversion of angiotensinogen into mature angiotensin in the blood.

Identifier: GO:0002003
Parent terms: is a peptide hormone processing; part of regulation of angiotensin levels in blood
Aspect: biological process
Evidence codes: IBA biological aspect of ancestor; IEA electronic annotation

Genes annotated directly: involved in, IEA (5):
MME, ATP6AP2, PRCP, PREP, CPA3

Genes annotated directly: involved in, IBA; IEA (5):
- ACE (angiotensin I converting enzyme)
- ACE2 (angiotensin converting enzyme 2)
- ANPEP (alanyl aminopeptidase, membrane)
- ENPEP (glutamyl aminopeptidase)
- REN (renin)
